# abnormality of b cell physiology

Organism: Homo sapiens
Source: Harmonizome dataset GWASdb SNP-Phenotype Associations
Set type: phenotype
Association: gene-phenotype associations by manual GWAS curation
Measurement: genetic association by data aggregation from genome-wide association and other genetic association studies

An abnormality of the physiological functioning of B cells. (Human Phenotype Ontology, HP_0005372)

Genes (344):
ST6GAL1 HLA-DQA1 FCER1A MGAT3 IL13 SMARCB1 TNFSF13 TNFRSF13B STAT6 NCK2 NFASC ACKR1 B4GALT1 ABCF2 IFIH1 KMT5B CSMD1 BACH2 LAMB1 HLA-DQB2 SLC38A10 RECK RAD50 CACNA1I IL4R
SEPHS1 FXR2 ALDH1L2 LINC00299 CLEC16A RYR2 MX1 SNORD48 CEP131 EGF SENP3 ITGB3 PLCG2 LRRTM4 FOXP2 RELL1 ARMC3 SNTG1 HLA-A LRP1 RALGAPA2 CLRN1-AS1 HLA-DPA1 AAA1 ZBTB39
EPAS1 KCNIP4 IL2 STAB2 ITGA11 TRIM5 SGCZ ELL2 WWP2 ARID5B VAV2 CACNB1 CPNE8 COL19A1 GLI3 TMEM132D LOC729911 IGF2BP3 SLC22A5 LOC286190 SHISA6 SBF1 EPS15 LPP SLIT1
DGKZ SMYD2 SMYD1 PARVB EPB41L2 CCDC40 UBE2R2 COL26A1 POU6F2 CNTNAP5 CTIF TRIM6 PRKG1 DNAH5 LINC00469 MDC1 SKI PTPRT ANGPT1 SORBS1 EYS RTCB REC114 AGR2 ZNF423
ELMO1 NRG3 EIF2B4 LOC100505940 GFRA1 CDH13 TOPAZ1 LINGO2 SKIC2 ETV6 CHD2 AUTS2 JAKMIP1 PLD5 LBR ABI3 CDK18 SUCLG2 SCUBE1 PDSS2 CNTN1 ZNF804B GPM6A CYFIP2 LBP
FRY ANO2 LRRC4C SLC26A3 FMNL2 PRKN NSMAF PIK3AP1 DYRK1A ACO1 ABL2 SLC8A3 TMEM182 CARINH EFCAB6 FAS GRM3 CNN1 MAGI1 MPRIP USH2A FOXP1 ROBO2 MDGA2 LOC100132735
MTSS1 ABCC6 CEP170B DNAH10 TAF3 PTGER3 BEND7 SYT9 CACNA1E GPR158 ABCB9 DNAL4 SIK2 DNER ATF6 HUNK TMEM255B CNTNAP2 TTLL2 DNASE2B MON2 TEK LOC100132731 IGFBP7 PROX2
TENT2 SYNGR1 PRKD1 TBC1D14 HRH1 CADPS LOC643962 PTPRR BORCS8-MEF2B PTGFR PRICKLE2 LRP1B RAB3C PLCH1 MEGF10 DOCK2 VPS13C UMODL1 EMC9 PNOC UBAP2 HLA-H POLR1HASP HLA-DPB1 SLC19A4P
HLA-J HDAC4 CASR NRCAM HSF2BP HLA-DQB1 MSI2 TBC1D1 DOT1L MICA TBC1D31 PCDH15 CD86 CARD14 MAK TRIM26 IL40 LAMC3 NRP1 PPP2R2B PPP2R1B CDH11 FMN2 GABRR2 CSTA
RFC3 LOC440600 MTCL1 ITGB2 SHROOM3 CNTN4 MYH13 MAP2 EDAR FAM162A FAXC ECT2L IRF8 HCG9 TMPRSS7 DRD2 CDK6 TIMMDC1 CD80 C15orf40 GSK3B LVRN KCNIP1 OR10J1 RELN
ASTL ST6GALNAC3 GDE1 RORA ETV5 PARP9 PTPDC1 CFTR KIF26B RAC2 ADGRB1 PTPRG AHI1 P2RX7 ARHGAP31 TRIM31 SRL PLCB1 SETBP1 CADM3 CELF1 FGGY GRM5 SORCS2 MAP6D1
OSBPL10 ZNF622 KPNA1 UBE2Q1 ABCG1 MTARC1 TK1 RYR3 LRP6 PDE4D MYO18B FOXN3 DACH2 RAB11FIP4 ZNF185 PHACTR2 CAMKMT DNMBP ARHGAP30 GLIS3 RHBG CD46 FAM167A CCDC50 COPS9
GUCD1 C1orf87 CNTN6 NCAM1 ARHGAP21 PDE1A DCUN1D1 CDC50CP GREM2 CHD6 LOC646736 GXYLT1 ELL NUB1 TACR1 RSU1 SULF2 TPRG1 MAGI2 TECR DYSF SORBS2 NKAIN2 APCDD1L FBLN1
CHODL TULP4 MRPL53 CLHC1 MOGS B3GLCT PCLO RRP1B NALCN MYO5C KCTD14 LPCAT1 CDH23 RAD51B IYD CHN2 MUC22 LINC00547 BTBD8

Link: http://jjwanglab.org/gwasdb/gwasdb2/gwasdb2/go_trait/HP:0005372
